Short chain acyl CoA dehydrogenase deficiency
Homo sapiens, Enrichr library Rare Diseases AutoRIF Gene Lists

Set type: genes associated with a disease
Resource: https://amp.pharm.mssm.edu/geneshot/

Genes (35):
ABCA1, ACAD8, ACADM, ACADS, ACADSB, AK4, ALB, ALDH4A1, APOE, AUH, BID, BOK, C2, C3, C5, C6, CFTR, CPT2, DHCR7, FKBP14, G6PD, HMGCS2, HSD17B10, MADD, MCC,
MCCC1, MMUT, NFE2L2, NME1, NOX4, OTC, PPARA, ROGDI, SLC22A4, SLC22A5
